Organism: Homo sapiens
Source: Harmonizome dataset GeneSigDB Published Gene Signatures
Set type: PubMedID
Association: gene-PubMedID associations by PubMedID of publication reporting gene signature
Measurement: association by data aggregation

Genes (74):
- ABHD6 (abhydrolase domain containing 6, acylglycerol lipase)
- ADAMDEC1 (ADAM like decysin 1)
- ADCYAP1 (adenylate cyclase activating polypeptide 1)
- AMIGO2 (adhesion molecule with Ig like domain 2)
- ANKRD6 (ankyrin repeat domain 6)
- APBB2 (amyloid beta precursor protein binding family B member 2)
- APOBEC1 (apolipoprotein B mRNA editing enzyme catalytic subunit 1)
- ARHGEF12 (Rho guanine nucleotide exchange factor 12)
- ATXN3 (ataxin 3)
- AUNIP (aurora kinase A and ninein interacting protein)
- BUB1 (BUB1 mitotic checkpoint serine/threonine kinase)
- CHRNB3 (cholinergic receptor nicotinic beta 3 subunit)
- COL10A1 (collagen type X alpha 1 chain)
- CR1 (complement C3b/C4b receptor 1 (Knops blood group))
- DLC1 (DLC1 Rho GTPase activating protein)
- EI24 (EI24 autophagy associated transmembrane protein)
- ELP1 (elongator acetyltransferase complex subunit 1)
- GOLGA8B (golgin A8 family member B)
- GPR52 (G protein-coupled receptor 52)
- GTF2H2C (GTF2H2 family member C)
- H2AJ (H2A.J histone)
- HHEX (hematopoietically expressed homeobox)
- HMGN3 (high mobility group nucleosomal binding domain 3)
- HPGD (15-hydroxyprostaglandin dehydrogenase)
- IFT20 (intraflagellar transport 20)
- IGHG1 (immunoglobulin heavy constant gamma 1 (G1m marker))
- IL24 (interleukin 24)
- KANK3 (KN motif and ankyrin repeat domains 3)
- KIT (KIT proto-oncogene, receptor tyrosine kinase)
- KLHDC10 (kelch domain containing 10)
- KLHL22 (kelch like family member 22)
- KPNA1 (karyopherin subunit alpha 1)
- LARP7 (La ribonucleoprotein 7, transcriptional regulator)
- LGALS8 (galectin 8)
- LMAN1L (lectin, mannose binding 1 like)
- LRP5 (LDL receptor related protein 5)
- LTBP4 (latent transforming growth factor beta binding protein 4)
- LUC7L3 (LUC7 like 3 pre-mRNA splicing factor)
- MCUR1 (mitochondrial calcium uniporter regulator 1)
- MECP2 (methyl-CpG binding protein 2)
- MIR568 (microRNA 568)
- MS4A1 (membrane spanning 4-domains A1)
- MTARC2 (mitochondrial amidoxime reducing component 2)
- MYT1 (myelin transcription factor 1)
- NAA35 (N-alpha-acetyltransferase 35, NatC auxiliary subunit)
- NSMCE4A (NSE4A component of SMC5/6 complex)
- NT5C1B-RDH14 (NT5C1B-RDH14 readthrough)
- PGA5 (pepsinogen A5)
- PNISR (PNN interacting serine and arginine rich protein)
- PPP1R3C (protein phosphatase 1 regulatory subunit 3C)
- PPP3CC (protein phosphatase 3 catalytic subunit gamma)
- PTCH1 (patched 1)
- PYHIN1 (pyrin and HIN domain family member 1)
- PYROXD1 (pyridine nucleotide-disulphide oxidoreductase domain 1)
- QKI (QKI, KH domain containing RNA binding)
- RBBP6 (RB binding protein 6, ubiquitin ligase)
- RCBTB1 (RCC1 and BTB domain containing protein 1)
- RHOT1 (ras homolog family member T1)
- RUNX1T1 (RUNX1 partner transcriptional co-repressor 1)
- SEPHS1 (selenophosphate synthetase 1)
- SH3GL3 (SH3 domain containing GRB2 like 3, endophilin A3)
- SLC12A3 (solute carrier family 12 member 3)
- SLC2A3 (solute carrier family 2 member 3)
- SOX4 (SRY-box transcription factor 4)
- SPAM1 (sperm adhesion molecule 1)
- TNFSF18 (TNF superfamily member 18)
- UBTF (upstream binding transcription factor)
- WBP4 (WW domain binding protein 4)
- ZNF177 (zinc finger protein 177)
- ZNF204P (zinc finger protein 204, pseudogene)
- ZNF23 (zinc finger protein 23)
- ZNF248 (zinc finger protein 248)
- ZNF302 (zinc finger protein 302)
- ZNF44 (zinc finger protein 44)

Gene set: 18849563-SuppTable5c
Study: PMID:18849563
Link: http://genesigdb.org/genesigdb/signaturedetail.jsp?signatureId=18849563-SuppTable5c
